# SMAD5 (SMAD family member 5)

Organism: Homo sapiens
Source: ChEA3 tissue library, cervix
Content: genes co-expressed with the factor in samples of this tissue

Co-expressed genes (300):
MIB1, KLHL9, FEM1B, BIVM, UHMK1, BIVM-ERCC5, MSANTD4, SKIC3, RNF217, GUF1, CAND1, CFAP97, TMX2P1, ZNF510, LRRC58, TPP2, SMARCAD1, ZMYM2, FKTN, VN1R83P, RANBP6, PRKAB2, ZBTB33, XPO4, BBS10,
PDS5A, ZNF12, ZNF132, ZNF749, PTAR1, ANAPC4, UBA5, ZNF148, FAR1, JRKL, PKN2, ZNF189, HYCC1, EFCAB7, MFN1, TBL1XR1, ARL5A, LPGAT1, OPA1, RASA1, PDZD8, MTX3, GNPDA2, ZNF443, RMP64,
BBX, FAM199X, RP11-761N21.2, ZC3H11A, TIGD2, TMED8, CBR4, SENP6, KATNAL1, CRYBG3, REST, POLR2B, CAPRIN2, USP45, SOCS4, DNM1L, IFT80, CDC7, NANP, PTPDC1, ZBTB41, KIF5B, AMD1, KLHL27, C2orf69,
C5orf24, GPSM2, SLC25A46, DDHD2, VPS54, SSX2IP, CACUL1, SERTAD4, ANKIB1, POT1, ELK4, HLTF, RPRD1A, SOCS6, ZNF146, RLIM, ZZZ3, PUS7L, UHRF2, CUL5, PPP4R3B, MFSD8, TRMT13, VIRMA, DYRK2,
DEPDC1, ZFYVE9, PRIMPOL, RBAK, STX2, CEP120, BRD10, PRPF40A, MBLAC2, GNB4, APC, ZNF260, SLC30A9, NCBP1, VGLL3, CIP2A, ZBTB6, YES1, CFHR3, NAPEPLD, MYSM1, CAMSAP2, ZFP62, PAXBP1, ZYG11B,
ASAH2, METTL4, CLOCK, RTTN, PRKD3, ZNF266, ACAD11, TLCD4-RWDD3, SRGAP2C, ZGRF1, RAD54B, RWDD4, OTUD6B, FHIP2A, DUS4L, VCPIP1, IMPACT, LTN1, DHX15, PANK3, PIK3CA, RYK, U2SURP, SUV39H2, VMA21,
DCAF17, NCBP2, MKLN1, ZNF721, DENND11, NUDT21, DCUN1D4, ELP1, YTHDC2, CEP97, PURA, RHOT1, ATL2, DYNC1LI2, CDC50A, ZRANB2, DMXL1, SUPT20H, ANKRD50, GABPA, ARHGAP5, CCP110, ABCD3, ZNF248, GCFC2,
PHIP, TMTC3, RAP2A, SOCS5, CTAGE15, NTAN1P2, MED23, NCKAP1, CSNK1G3, ZNF680, PGM3, KRAS, CEP290, ZBTB26, CDC16, CMTR2, KLHL5, LCORL, GLMN, PREPL, CHUK, GOPC, C4orf46, TRAPPC11, DNA2,
PLEKHA8, ZBTB11, SLC26A2, FRG1GP, AGL, ZFP91, MYBL1, ETAA1, TASOR2, CRKL, ARSJ, NSD3, URI1, SP3, ZNF678, RP11-192M23.1, ZNF112, TOPORS, SRSF1, ANKRD26, TTC21B, BAG5, ZNF816-ZNF321P, BLOC1S5-TXNDC5, ZNF451,
ANKRD31, ALKBH8, IBTK, CCDC50, MAP3K7, TRAPPC6B, ZBED8, LUC7L2, PLK4, RHEBP2, KPNA1, COPB1, ABCB10, CTD-2623N2.3, PPFIBP1, GSK3B, SEC24B, ZBTB1, RBM26, MAGI3, RALGAPB, TMPO, THAP12, MCFD2, RP11-777F6.3,
AKAP11, CEP57, MTAP, ABHD10, RPE, DESI2, RFXAP, HMGB1P31, GTF3C3, DIS3, EPS15, SNX13, HCFC2, ARPP19, PRPF39, RP11-474D14.2, PHOSPHO2, VAMP4, FBXW2, ZMYM1, MAP4K3, TRUB1, TMEM263, HNRNPDL, NUFIP2,
KIF3A, HS2ST1, ZBTB34, ARGLU1, SNX14, DIMT1, SCYL2, HAUS6, ADAT2, PURB, CEP170, AGTPBP1, SRSF11, RGPD6, ZFAND1, TASOR, USO1, ZNF180, CRYGS, AGGF1, EPB41L4B, PAFAH1B1, BBS12, PSIP1, ECT2
